Organism: Canis lupus familiaris
Source: Gene Ontology annotations
Aspect: biological process
Evidence codes: IEA electronic annotation

Genes annotated directly (1):
- MESP1 (mesoderm posterior bHLH transcription factor 1): involved in, IEA

GO term: cardioblast migration to the midline involved in heart field formation
The orderly movement of a cardioblast toward the midline to form the heart field. A cardioblast is a cardiac precursor cell. It is a cell that has been committed to a cardiac fate, but will undergo more cell division rather than terminally differentiating.
Identifier: GO:0060975
Synonyms: cardiac progenitor cell midline migration; cardioblast midline convergence
Parent terms: is a cardioblast migration; is a cell migration to the midline involved in heart development; part of convergent extension involved in organogenesis
